Phenotype: respiratory burst involved in defense response
Species: Danio rerio
Database: ZFIN single-gene phenotypes, by affected structure or process
Description: A phase of elevated metabolic activity, during which oxygen consumption increases made as part of a defense response ; this leads to the production, by an NADH dependent system, of hydrogen peroxide (H2O2), superoxide anions and hydroxyl radicals.
Identifier: GO:0002679
Parent terms: is a immune effector process; is a respiratory burst; part of defense response
Child terms with annotated genes: respiratory burst involved in inflammatory response (1)
Aspect: biological process

Genes whose perturbation gives this phenotype (1):
- sod2 (superoxide dismutase 2, mitochondrial): (decreased process quality) AB + MO1-sod2 ZDB-PUB-141112-3

Further genes annotated to more specific terms (1):
- cftr (CF transmembrane conductance regulator)
